metalloaminopeptidase activity
Xenopus laevis, Gene Ontology annotations

Catalysis of the hydrolysis of a single N-terminal amino acid residue from a polypeptide chain by a mechanism in which water acts as a nucleophile, one or two metal ions hold the water molecule in place, and charged amino acid side chains are ligands for the metal ions.

Identifier: GO:0070006
Parent terms: is a aminopeptidase activity; is a metalloexopeptidase activity
Aspect: molecular function
Evidence codes: IEA electronic annotation

Genes annotated directly: enables, IEA (17):
npepl1.S, metap2.L, pepd.L, rnpep.S, xpnpep1.L, xpnpep3.L, lap3.L, metap1.S, pepd.S, aopep.L, xpnpep2.L, metap1.L, metap2.S, rnpep.L, npepl1.L, lta4h.L, metap1d.L
